GO term: innate immune response-activating signaling pathway
Species: Rattus norvegicus
Database: Gene Ontology annotations
Description: The series of molecular signals generated by a ligand binding to its receptor that lead to the activation or perpetuation of an innate immune response.
Identifier: GO:0002758
Parent terms: is a activation of innate immune response; is a immune response-activating signaling pathway
Child terms with annotated genes: innate immune response activating cell surface receptor signaling pathway (59); pattern recognition receptor signaling pathway (128)
Aspect: biological process
Evidence codes: IMP mutant phenotype

Genes annotated directly (1):
- Tlr4 (toll-like receptor 4): involved in, IMP PMID:19226379

Further genes annotated to more specific terms (137):
- Alpk1 (alpha-kinase 1)
- Ap3b1 (adaptor related protein complex 3 subunit beta 1)
- Armh3 (armadillo-like helical domain containing 3)
- Bcl10 (BCL10, immune signaling adaptor)
- Becn1 (beclin 1)
- C1qtnf4 (C1q and TNF related 4)
- Ccdc92 (coiled-coil domain containing 92)
- Cd14 (CD14 molecule)
- Cd274 (CD274 molecule)
- Cd300lf (Cd300 molecule-like family member F)
- Cd86 (CD86 molecule)
- Cgas (cyclic GMP-AMP synthase)
- Chuk (component of inhibitor of nuclear factor kappa B kinase complex)
- Clec4a (C-type lectin domain family 4, member A)
- Clec4e (C-type lectin domain family 4, member E)
- Clec7a (C-type lectin domain containing 7A)
- Clpb (ClpB family mitochondrial disaggregase)
- Cmtm7 (CKLF-like MARVEL transmembrane domain containing 7)
- Ddx3x (DEAD-box helicase 3, X-linked)
- Ddx41 (DEAD-box helicase 41)
- Dhx58 (DEXH-box helicase 58)
- Ecsit (ECSIT signaling integrator)
- Elp6 (elongator acetyltransferase complex subunit 6)
- Epg5 (ectopic P-granules 5 autophagy tethering factor)
- Fcna (ficolin A)
- Fcnb (ficolin B)
- Ffar2 (free fatty acid receptor 2)
- Fosl1 (FOS like 1, AP-1 transcription factor subunit)
- Gkn2 (gastrokine 2)
- Havcr2 (hepatitis A virus cellular receptor 2)
- Hmgb1 (high mobility group box 1)
- Hspd1 (heat shock protein family D (Hsp60) member 1)
- Ifih1 (interferon induced with helicase C domain 1)
- Inava (innate immunity activator)
- Ipo5 (importin 5)
- Irak1 (interleukin-1 receptor-associated kinase 1)
- Irak2 (interleukin-1 receptor-associated kinase 2)
- Irak4 (interleukin-1 receptor-associated kinase 4)
- Irf1 (interferon regulatory factor 1)
- Irf2 (interferon regulatory factor 2)
- Irf3 (interferon regulatory factor 3)
- Irf5 (interferon regulatory factor 5)
- Irf7 (interferon regulatory factor 7)
- Irgm (immunity-related GTPase M)
- Kcnj8 (potassium inwardly-rectifying channel, subfamily J, member 8)
- Klrc1 (killer cell lectin like receptor C1)
- Klrc2 (killer cell lectin like receptor C2)
- Klrd1 (killer cell lectin like receptor D1)
- Klre1 (killer cell lectin like receptor E1)
- Klrh1 (killer cell lectin-like receptor subfamily H, member 1)
- Klri1 (killer cell lectin-like receptor family I member 1)
- Klri2 (killer cell lectin-like receptor family I member 2)
- Klrk1 (killer cell lectin like receptor K1)
- Lacc1 (laccase domain containing 1)
- Lbp (lipopolysaccharide binding protein)
- Letmd1 (LETM1 domain containing 1)
- Lgals9 (galectin 9)
- Lrrc19 (leucine rich repeat containing 19)
- Lrrfip2 (LRR binding FLII interacting protein 2)
- Lsm14a (LSM14A mRNA processing body assembly factor)
- Ly96 (lymphocyte antigen 96)
- Lyn (LYN proto-oncogene, Src family tyrosine kinase)
- Map3k7 (mitogen activated protein kinase kinase kinase 7)
- Mapkapk2 (MAPK activated protein kinase 2)
- Mapkapk3 (MAPK activated protein kinase 3)
- Masp1 (MBL associated serine protease 1)
- Masp2 (MBL associated serine protease 2)
- Mavs (mitochondrial antiviral signaling protein)
- Mbl2 (mannose binding lectin 2)
- Myd88 (MYD88, innate immune signal transduction adaptor)
- Naglu (N-acetyl-alpha-glucosaminidase)
- Nfkbia (NFKB inhibitor alpha)
- Nfkbiz (NFKB inhibitor zeta)
- Nlrp1a (NLR family, pyrin domain containing 1A)
- Nlrp3 (NLR family, pyrin domain containing 3)
- Nlrp6 (NLR family, pyrin domain containing 6)
- Nmi (N-myc (and STAT) interactor)
- Nod1 (nucleotide-binding oligomerization domain containing 1)
- Nod2 (nucleotide-binding oligomerization domain containing 2)
- Nr1h4 (nuclear receptor subfamily 1, group H, member 4)
- Oas1a (2'-5' oligoadenylate synthetase 1A)
- Oas3 (2'-5'-oligoadenylate synthetase 3)
- Otulin (OTU deubiquitinase with linear linkage specificity)
- Phb1 (prohibitin 1)
- Phb2 (prohibitin 2)
- Pik3ap1 (phosphoinositide-3-kinase adaptor protein 1)
- Plcg2 (phospholipase C, gamma 2)
- Prkce (protein kinase C, epsilon)
- Pycard (PYD and CARD domain containing)
- Rab11fip2 (RAB11 family interacting protein 2)
- Reg3g (regenerating family member 3 gamma)
- Rela (RELA proto-oncogene, NF-kB subunit)
- Rftn1 (raftlin lipid raft linker 1)
- Rhot1 (ras homolog family member T1)
- Rig1 (RNA sensor RIG-1)
- Ripk2 (receptor-interacting serine-threonine kinase 2)
- Rnf135 (ring finger protein 135)
- Rnf144a (ring finger protein 144A)
- Rnf170 (ring finger protein 170)
- Rnf34 (ring finger protein 34)
- Rps6ka3 (ribosomal protein S6 kinase A3)
- S100a14 (S100 calcium binding protein A14)
- Scimp (SLP adaptor and CSK interacting membrane protein)
- Sting1 (stimulator of interferon response cGAMP interactor 1)
- Syk (spleen associated tyrosine kinase)
- Tbk1 (TANK-binding kinase 1)
- Ticam1 (TIR domain containing adaptor molecule 1)
- Ticam2 (TIR domain containing adaptor molecule 2)
- Tifa (TRAF-interacting protein with forkhead-associated domain)
- Tifab (TIFA inhibitor)
- Tirap (TIR domain containing adaptor protein)
- Tlr1 (toll-like receptor 1)
- Tlr10 (toll like receptor 10)
- Tlr11 (toll-like receptor 11)
- Tlr2 (toll-like receptor 2)
- Tlr3 (toll-like receptor 3)
- Tlr5 (toll-like receptor 5)
- Tlr6 (toll-like receptor 6)
- Tlr7 (toll-like receptor 7)
- Tlr8 (toll-like receptor 8)
- Tlr9 (toll-like receptor 9)
- Tmem126a (transmembrane protein 126A)
- Tnf (tumor necrosis factor)
- Tnip1 (TNFAIP3 interacting protein 1)
- Tnip2 (TNFAIP3 interacting protein 2)
- Tnip3 (TNFAIP3 interacting protein 3)
- Traf2 (Tnf receptor-associated factor 2)
- Traf3 (Tnf receptor-associated factor 3)
- Traf3ip3 (TRAF3 interacting protein 3)
- Traf6 (TNF receptor associated factor 6)
- Tril (TLR4 interactor with leucine-rich repeats)
- Trim25 (tripartite motif-containing 25)
- Tyrobp (transmembrane immune signaling adaptor Tyrobp)
- Unc93b1 (unc-93B1 regulator of TLR signaling)
- Washc4 (WASH complex subunit 4)
- Xiap (X-linked inhibitor of apoptosis)
- Ywhae (tyrosine 3-monooxygenase/tryptophan 5-monooxygenase activation protein, epsilon)
